Organism: Escherichia coli K-12
Source: Gene Ontology annotations
Aspect: biological process
Evidence codes: IEA electronic annotation; IMP mutant phenotype

Genes annotated directly (1):
- argR (DNA-binding transcriptional dual regulator ArgR): acts upstream of or within, IMP PMID:4555419 | involved in, IEA

GO term: regulation of arginine biosynthetic process
Any process that modulates the frequency, rate or extent of arginine biosynthetic process.
Identifier: GO:1900079
Synonyms: regulation of arginine anabolism; regulation of arginine biosynthesis; regulation of arginine formation; regulation of arginine synthesis
Parent terms: is a regulation of small molecule metabolic process; is a regulation of amino acid biosynthetic process
Regulates: regulates L-arginine biosynthetic process
